JPH4
Homo sapiens, Enrichr library BioPlex 2017

Set type: proteins that physically interact with the named protein or belong to its complex
Resource: http://bioplex.hms.harvard.edu/

Genes (57):
- AGAP3 (ArfGAP with GTPase domain, ankyrin repeat and PH domain 3)
- ARHGAP29 (Rho GTPase activating protein 29)
- ARMC8 (armadillo repeat containing 8)
- BCR (BCR activator of RhoGEF and GTPase)
- C1QBP (complement C1q binding protein)
- CACTIN (cactin, spliceosome C complex subunit)
- CCDC14 (coiled-coil domain containing 14)
- CDK13 (cyclin dependent kinase 13)
- CLASRP (CLK4 associating serine/arginine rich protein)
- CLK2 (CDC like kinase 2)
- CSNK2A1 (casein kinase 2 alpha 1)
- CSNK2A2 (casein kinase 2 alpha 2)
- CSNK2B (casein kinase 2 beta)
- DNAJC13 (DnaJ heat shock protein family (Hsp40) member C13)
- FAM171A2 (family with sequence similarity 171 member A2)
- GCC1 (GRIP and coiled-coil domain containing 1)
- GID4 (GID complex subunit 4 homolog)
- GID8 (GID complex subunit 8 homolog)
- GPATCH8 (G-patch domain containing 8)
- IFT22 (intraflagellar transport 22)
- IFT74 (intraflagellar transport 74)
- IFT81 (intraflagellar transport 81)
- KBTBD7 (kelch repeat and BTB domain containing 7)
- MAEA (macrophage erythroblast attacher, E3 ubiquitin ligase)
- MALSU1 (mitochondrial assembly of ribosomal large subunit 1)
- MICAL2 (microtubule associated monooxygenase, calponin and LIM domain containing 2)
- MPRIP (myosin phosphatase Rho interacting protein)
- MRS2 (magnesium transporter MRS2)
- MYO10 (myosin X)
- OSBPL3 (oxysterol binding protein like 3)
- OSBPL6 (oxysterol binding protein like 6)
- PAXBP1 (PAX3 and PAX7 binding protein 1)
- POM121 (POM121 transmembrane nucleoporin)
- PPP1R12C (protein phosphatase 1 regulatory subunit 12C)
- PRRC2B (proline rich coiled-coil 2B)
- PRRC2C (proline rich coiled-coil 2C)
- PTPN14 (protein tyrosine phosphatase non-receptor type 14)
- RAD18 (RAD18 E3 ubiquitin protein ligase)
- RANBP10 (RAN binding protein 10)
- RBMX2 (RNA binding motif protein X-linked 2)
- RMND5A (required for meiotic nuclear division 5 homolog A)
- SCML1 (Scm polycomb group protein like 1)
- SMYD2 (SET and MYND domain containing 2)
- TJP2 (tight junction protein 2)
- TMED1 (transmembrane p24 trafficking protein 1)
- TRIOBP (TRIO and F-actin binding protein)
- UACA (uveal autoantigen with coiled-coil domains and ankyrin repeats)
- UBE2A (ubiquitin conjugating enzyme E2 A)
- UBE2O (ubiquitin conjugating enzyme E2 O)
- VAMP3 (vesicle associated membrane protein 3)
- VANGL1 (VANGL planar cell polarity protein 1)
- VANGL2 (VANGL planar cell polarity protein 2)
- WBP11 (WW domain binding protein 11)
- WDR26 (WD repeat domain 26)
- ZC3H18 (zinc finger CCCH-type containing 18)
- ZNF638 (zinc finger protein 638)
- ZSWIM8 (zinc finger SWIM-type containing 8)
